# negative regulation of long-chain fatty acid import across plasma membrane

Organism: Canis lupus familiaris
Source: Gene Ontology annotations
Aspect: biological process
Evidence codes: IEA electronic annotation

Any process that decreases the rate, frequency or extent of plasma membrane long-chain fatty acid transport. Plasma membrane long-chain fatty acid transport is the directed movement of long-chain fatty acids across the plasma membrane.

Genes annotated directly (2):
- IRS2 (insulin receptor substrate 2): involved in, IEA
- THBS1 (thrombospondin 1): involved in, IEA

Identifier: GO:0010748
Synonyms: negative regulation of plasma membrane long-chain fatty acid transport
Parent terms: is a regulation of long-chain fatty acid import across plasma membrane; is a negative regulation of transmembrane transport; is a negative regulation of long-chain fatty acid import into cell
Regulates: negatively regulates long-chain fatty acid import across plasma membrane
